# B cell receptor signaling pathway

Organism: Danio rerio
Source: Gene Ontology annotations
Aspect: biological process
Evidence codes: IBA biological aspect of ancestor; IEA electronic annotation; ISS sequence or structural similarity

The series of molecular signals initiated by the cross-linking of an antigen receptor on a B cell.

Genes annotated directly (3):
- klhl6 (kelch like family member 6): involved in, IEA
- prkcbb (protein kinase C, beta b): involved in, ISS
- si:dkey-70p6.1 (si:dkey-70p6.1): involved in, IEA

Genes annotated directly: involved in, IBA (5):
- cd79a (CD79a molecule, immunoglobulin-associated alpha)
- cd79b (CD79b molecule, immunoglobulin-associated beta)
- nfam1 (NFAT activating protein with ITAM motif 1)
- sh2b2 (SH2B adaptor protein 2)
- syk (spleen tyrosine kinase)

Identifier: GO:0050853
Synonyms: B cell receptor signalling pathway; B lymphocyte receptor signaling pathway; B lymphocyte receptor signalling pathway; B-cell receptor signaling pathway; B-cell receptor signalling pathway; B-lymphocyte receptor signaling pathway
Parent terms: is a antigen receptor-mediated signaling pathway
